Organism: Danio rerio
Source: Alliance of Genome Resources disease annotations
Evidence codes: IEA electronic annotation

Associated genes (7):
- meis1a (Meis homeobox 1 a): implicated via orthology, IEA based on CUP9 (Sce)
- meis1b (Meis homeobox 1 b): implicated via orthology, IEA based on CUP9 (Sce)
- meis2a (Meis homeobox 2a): implicated via orthology, IEA based on CUP9 (Sce)
- meis3 (myeloid ecotropic viral integration site 3): implicated via orthology, IEA based on CUP9 (Sce)
- pknox1.1 (pbx/knotted 1 homeobox 1.1): implicated via orthology, IEA based on CUP9 (Sce)
- pknox1.2 (pbx/knotted 1 homeobox 1.2): implicated via orthology, IEA based on CUP9 (Sce)
- pknox2 (pbx/knotted 1 homeobox 2): implicated via orthology, IEA based on CUP9 (Sce)

Further genes annotated to more specific terms (221):
f13a1b, cyba, si:rp71-1f1.5, si:dkey-78a14.4, rpl5b, ctcf, icam3, zgc:153405, gnas, abcg2a, tefa, eng, tert, rpl5a, mtrr, hdac4, dpydb, dhfr, crebbpa, cfb, si:dkey-91m11.5, gstm.1, dbpa, il1fma, zgc:153031,
zgc:56622, gstt1a, gbgt1l9, cntn2, zgc:103601, tfpia, pax5, brd2a, jak3, kdm6a, gbgt1l1, tpmt.1, srk, mhc1uba, mhc1zfa, gsr, tp53, ifng1, ikzf1, dnmt3ba, myb, stat5a, hmga1a, phf6, ms4a17a.11,
btk, hlfa, ifng1r, ccdc50b, cfbl, hmga1b, notch3, mhc2dbb, gstp1.2, dnmt3aa, kmt2a, cbl, hk1, abcb4, apoea, lyl1, dntt, mtr, tal1, bcl2b, myca, ezh2, bfb, ephx1, si:dkey-78a14.5,
nqo1, smtlb, cd40lg, im:7151449, mhc1zea, baxa, zeb2a, gstt1b, hlk, mhc1zba, zgc:123107, si:ch211-241b2.5, rpl10, lmo2, gstm.2, thbd, irf4a, zgc:194990, kdm2ba, mhc1zca, irf4b, snrpe, cyp3c1, dkc1, tyms,
notch1a, cd86, mhc2daa, hdac1, ttc12, il6, cyp2y3, gpx1a, tal2, ercc2, gpib, gnb1a, irf4l, fas, rpl11, cyp3a65, hlfb, dnmt3ab, smtla, cast, cyp3c3, baxb, mhc2d8.45b1, zeb2b, bcl11aa,
gstp1.1, tlx1, foxp3a, f3b, f3a, mhc2dgb, abcg2d, si:zfos-411a11.2, nup98, mhc1zda, gpia, si:ch211-114c12.5, histh1l1, itpa, tefb, cdkn2, tcn2, mhc2dab, cyp3c4, ercc1, tpmt.2, si:ch73-54f23.4, nup214, zgc:110425, cxcr4a,
mthfr, nbn, tnfrsfa, kdm6al, gh1, tm9sf2, apoeb, xrcc1, jak1, fga, si:dkey-219e21.2, si:dkey-108k21.21, ptenb, csf3a, cd68, f13a1a.1, mycb, notch1b, cd40, flt3, gnb1b, ephx5, zgc:101040, gpx1b, tnfsf13,
foxp3b, bcl11ab, otg, ptena, brd2b, pon1, mhc1uma, kras, nras, kdm2bb, cxcr4b, aicda, cyp1a, il1b, gfi1b, pdgfra, crebbpb, pecam1a, si:busm1-194e12.8, il10, mhc2dga, abl1, mhc1zja, bcr, tnfa,
mhc2dcb, bcl2a, cd28, card11, dnmt3bb.2, ccdc50a, kdm3b, pecam1b, ccnd1, dnmt3bb.1, cd79b, abcc2, csf3b, cspg4, stat5b, dot1l, dpyda, hmga2, dnmt3bb.3, tnfb, bcl2l1

Disease: acute leukemia
A lymphoid leukemia that occurs when a hematopoietic stem cell undergoes malignant transformation into a primitive, undifferentiated cell with abnormal longevity producing large numbers of white blood cells to be produced and enter the blood stream.
Identifier: DOID:12603
Synonyms: stem cell leukaemia; stem cell leukemia
Parent terms: is a lymphoid leukemia
Child terms with annotated genes: acute lymphoblastic leukemia (227); acute biphenotypic leukemia (1)
